Organism: Mus musculus
Source: miEAA, GO Annotations indirect mature

microRNAs (62):
- mmu-miR-451a
- mmu-miR-466a-3p
- mmu-miR-18a-5p
- mmu-miR-297b-3p
- mmu-miR-511-3p
- mmu-miR-1b-5p
- mmu-miR-466f-3p
- mmu-miR-297c-5p
- mmu-miR-1955-3p
- mmu-miR-181a-5p
- mmu-miR-466b-3p
- mmu-miR-1198-5p
- mmu-miR-21a-5p
- mmu-miR-34b-3p
- mmu-miR-26a-5p
- mmu-miR-290a-5p
- mmu-miR-590-5p
- mmu-miR-3070-2-3p
- mmu-miR-17-5p
- mmu-miR-3572-3p
- mmu-miR-1224-5p
- mmu-miR-466p-3p
- mmu-miR-297b-5p
- mmu-miR-466a-5p
- mmu-miR-125b-5p
- mmu-miR-466p-5p
- mmu-miR-466e-3p
- mmu-miR-18b-5p
- mmu-miR-30e-5p
- mmu-miR-338-5p
- mmu-miR-466n-3p
- mmu-miR-669m-3p
- mmu-miR-466e-5p
- mmu-miR-3070-3p
- mmu-miR-143-3p
- mmu-miR-1197-3p
- mmu-miR-541-5p
- mmu-miR-376c-3p
- mmu-miR-292a-5p
- mmu-miR-1187
- mmu-miR-466o-3p
- mmu-miR-301b-3p
- mmu-miR-465a-5p
- mmu-miR-466l-3p
- mmu-miR-340-5p
- mmu-miR-466m-3p
- mmu-miR-19b-3p
- mmu-miR-425-5p
- mmu-miR-467g
- mmu-miR-329-3p
- mmu-miR-465b-5p
- mmu-miR-574-3p
- mmu-miR-203-3p
- mmu-miR-377-3p
- mmu-miR-466d-3p
- mmu-miR-758-3p
- mmu-miR-129-5p
- mmu-miR-465c-5p
- mmu-miR-297a-5p
- mmu-miR-362-3p
- mmu-miR-686
- mmu-miR-466c-3p

microRNA set: response to osmotic stress (GO:0006970)
